Organism: Bos taurus
Source: Gene Ontology annotations
Aspect: molecular function
Evidence codes: EXP inferred from experiment; IBA biological aspect of ancestor; IEA electronic annotation; ISS sequence or structural similarity; TAS traceable author statement

Genes annotated directly (3):
- PDXP (pyridoxal phosphatase): enables, EXP PMID:15580268; IEA
- PPP2CA (protein phosphatase 2 catalytic subunit alpha): enables, TAS; IEA; ISS; IBA
- PPP3CA (protein phosphatase 3 catalytic subunit alpha): enables, EXP PMID:1328240; EXP PMID:15967565; EXP PMID:16411749; EXP PMID:1715244; 1 more

Genes annotated directly: enables, IEA (53):
BCKDK, CDC14A, CDKN3, CPPED1, CTDP1, CTDSP1, CTDSP2, CTDSPL, CTDSPL2, DUSP1, DUSP10, DUSP12, DUSP13B, DUSP14, DUSP15, DUSP19, DUSP2, DUSP21, DUSP22, DUSP23, DUSP26, DUSP28, DUSP3, DUSP4, DUSP5,
DUSP6, DUSP7, DUSP8, DUSP9, E1BAB2, EPM2A, LCK, LOC112441581, LOC112441582, LOC112445820, MTMR3, MTMR4, PDP1, PDP2, PPA2, PPM1H, PPM1J, PPM1M, PPP3CB, PPP3CC, PPP6C, PTEN, RIPK1, SSH1, SSH2,
SSH3, SSU72, TIMM50

Genes annotated directly: enables, IEA; IBA (18):
CDC14B ILKAP PGAM5 PHLPP1 PHLPP2 PP2D1 PPEF1 PPEF2 PPM1A PPM1B PPM1D PPM1E PPM1L PPM1N PPP1CB PPP5C PPTC7 TAB1

Genes annotated directly: enables, IEA; ISS (4):
- DUSP29 (dual specificity phosphatase 29)
- DUSP18 (dual specificity phosphatase 18)
- PPM1F (protein phosphatase, Mg2+/Mn2+ dependent 1F)
- RPAP2 (RNA polymerase II associated protein 2)

Genes annotated directly: enables, IEA; ISS; IBA (8):
- CTDNEP1 (CTD nuclear envelope phosphatase 1)
- PPM1G (protein phosphatase, Mg2+/Mn2+ dependent 1G)
- PPM1K (protein phosphatase, Mg2+/Mn2+ dependent 1K)
- PPP1CA (protein phosphatase 1 catalytic subunit alpha)
- PPP1CC (protein phosphatase 1 catalytic subunit gamma)
- PPP2CB (protein phosphatase 2 catalytic subunit beta)
- PPP4C (protein phosphatase 4 catalytic subunit)
- UBLCP1 (ubiquitin like domain containing CTD phosphatase 1)

Further genes annotated to more specific terms (2):
PPA1, RPRD1B

GO term: protein serine/threonine phosphatase activity
Catalysis of the reaction: protein serine phosphate + H2O = protein serine + phosphate, and protein threonine phosphate + H2O = protein threonine + phosphate.
Identifier: GO:0004722
Synonyms: serine/threonine specific protein phosphatase activity
Parent terms: is a phosphoprotein phosphatase activity
Child terms with annotated genes: calcium-dependent protein serine/threonine phosphatase activity (4); [pyruvate dehydrogenase (acetyl-transferring)]-phosphatase activity (2); RNA polymerase II CTD heptapeptide repeat phosphatase activity (13); myosin phosphatase activity (1); MAP kinase serine/threonine phosphatase activity (1)
